Organism: Arabidopsis thaliana
Source: Gene Ontology annotations
Aspect: molecular function
Evidence codes: IBA biological aspect of ancestor; IDA direct assay; IEA electronic annotation

Genes annotated directly (2):
- AT4G30310 (FGGY family of carbohydrate kinase): enables, IBA
- XK-1 (xylulose kinase-1): enables, IDA PMID:27223615; IEA; IBA

GO term: D-ribulokinase activity
Catalysis of the reaction: ATP + D-ribulose = ADP + D-ribulose 5-phosphate.
Identifier: GO:0019150
Parent terms: is a phosphotransferase activity, alcohol group as acceptor; is a carbohydrate kinase activity
